A375
Homo sapiens, Harmonizome dataset COSMIC Cell Line Gene Mutation Profiles

Set type: cell line
Association: gene-cell line associations by mutation of gene in cell line
Measurement: gene mutation by data aggregation

Genes (710):
ZFPM2, DNAH3, TAS2R16, CHRNA1, DCAF1, SRSF10, PEG3, PRDM1, GP6, TTLL6, NKAIN3, HPS3, AFMID, FNIP1, ACSM1, RAD54L2, SLC45A3, SEZ6, NRDC, PAM, ALDH1A1, FERD3L, XRN2, ICE1, HNF1B,
OR4C13, GRIK2, ACP1, CHD7, ZNF331, GRIA4, PRPS1L1, KSR2, DOCK11, RTF1, IGSF3, RGPD4, HP1BP3, WDFY4, TRPM7, ZNF814, CLEC14A, F2RL3, PIWIL1, MICAL1, GBP4, CCDC144BP, ANKRD13B, SERPINA3, MUC19,
BUB1B, TACC3, SLCO1A2, SLC4A4, DNAAF4, RP1, CHFR, ANP32A, CEP43, RRP15, EPHX3, FOSL2, PLA2G4E, MME, TEX2, EXOC3L2, ANKRD17, PUS10, TRIM36, PIAS3, TMPRSS15, PTGES2, SRRM2, ACTR1A, PNLIPRP1,
ZNF804A, APLP1, KCNQ3, GIMAP4, KBTBD3, APOBEC3D, HYDIN, ADGRG2, UBQLNL, CASTOR3P, PYGB, MED19, CHD1, SLC20A1, POLR1G, LPA, NFE2L3, VN2R1P, TLR8, SETX, CSMD1, EPS8L3, RGL4, MEIS1, FLT1,
APOC4, STIL, KRT4, KRT6A, FOLR1, PCDHB1, SLC4A5, SAFB, URB1, RAPGEF4, SLK, ANKRD11, RORC, DCAF4L2, PRB3, XDH, CCDC88A, CATSPER1, LGSN, OR6C2, RABEP2, EBF1, POU1F1, MAP1B, PYGO1,
ZNF831, GPI, MX2, TENT5D, KRT8P11, MAN1A2, PTPRH, MLIP, NT5C1B, TGIF1, RPE65, H2AC25, PPDPF, UBQLN3, EXOC2, TPR, GNE, IFNA4, PCDHB5, DMP1, NOTCH4, COL12A1, ATP10B, LHX8, SLC45A4,
SIPA1L1, PLA2G4F, HEG1, ARID4B, ELN, ADGB, SIPA1, MROH2B, OR6P1, NCF4, POPDC3, SCN11A, POSTN, CES4A, RASGRP1, ASTL, OC90, MSH3, SPATA21, TERT, ARPP21, NES, GAL3ST3, RNF17, SH3GL3,
ACAN, SLC2A14, MYH13, CAPN2, BMP5, AGL, COL20A1, ADAM29, CRYBB1, UBQLN2, GTF2IRD1, BAIAP3, PCDHA4, BSN, COG8, MRC2, ADGRB3, FAM90A20, CARM1, OVOL3, AKAP8, RALGAPA2, C9, PLEC, POLR1A,
ITPK1, NR1D1, ODF1, POTEG, NRXN2, FREM3, CNTNAP4, EPHB2, TIMM50, ZSCAN18, LMO7, SPTBN1, USP19, DNAJB5, ASGR1, OR2T33, SEL1L3, NLRP14, PRB2, GABRG1, ARRDC3, SEC24C, CASQ1, ITIH1, TDRD5,
LPAR1, OR6C70, ICOSLG, MATN3, SNAP91, ZNF526, ABCA13, HERC3, FAAH2, CHP2, RBAK, DYSF, COL8A1, ITGBL1, DDI1, ETF1, FGFR2, KCNIP1, KDM4B, PXDNL, NFXL1, EDNRA, KIF4B, ACSL1, TTLL2,
DTYMK, SEPTIN8, TREH, ZNF560, CNGB3, GRIA2, CST4, CPNE4, SCYL2, SIM1, GET4, ABCB10, ORMDL1, F13A1, ELP1, ZIM3, MFN1, CCT2, SIGLEC10, TENM2, SYDE1, MARS1, FRYL, ATG7, DOCK2,
FAM153B, KCNQ4, TSPAN10, HERC2, SFTPA1, MTA3, ITGAX, FAT4, CTTN, LOXHD1, HNRNPCL1, ZNF90, TRPM4, SEMA3A, PCDH1, MTRR, PKM, SLC16A6, SYT1, KCNAB1, ZNF257, BEST3, MYPOP, PLCH1, MYOF,
EP300, CD5, GLDC, ZDHHC4, SAMD3, CA2, OR6C3, CSAD, PAGE4, MGA, ABCD2, QSOX1, MCTP1, OR9K2, SLC27A6, LRRTM1, GPRASP3, FRY, OR6K6, SH3GL2, RNF31, CYP7A1, FRMD5, P2RY2, CCDC73,
PAK6, COL4A1, PIK3C2G, BMP7, GRIK4, SNTG1, EZR, CRELD1, SUSD2, DIAPH3, HACL1, NCF2, AKAP4, COL6A6, USH2A, TTN, SULF1, KIF20A, ASXL1, PTPRD, PCDHGA5, GOLGB1, ACOX1, PCDHB11, ASPSCR1,
BIRC6, FAM167A, SNAP47, KCNS2, MCTP2, NARF, LGR5, NLRP4, NLRP9, DSCAM, CYP11B1, SLC39A12, LAIR1, MTUS1, TAFA4, CYP4Z1, LGR6, PROKR2, SYNGR1, IFT140, SLITRK2, CNR1, LGALS14, ANK3, PRB1,
SLIT2, SBF2, ZNF599, GGTLC1, SCNN1D, PPP4R1L, MOCS1, CD1D, SACK1F, SPICE1, TAF1L, TMEM132C, DGKI, CSMD2, GHDC, HSPBAP1, FNDC1, PLRG1, NFASC, PCLO, ZNF670, SGK3, CELSR3, SLC9C2, KLK5,
OMA1, WDR19, CAPN7, SLC46A2, SLC4A7, GTF3C2, WDR49, KRT3, FN1, ADGRG4, OR4A16, KY, CFHR1, CPA3, FBLIM1, OR10C1, A1CF, ILF3, TFB1M, NLRP2, IL12RB1, ANK2, CDC123, HEPHL1, MFSD2B,
ADGRV1, PRTG, DDX55, MTCP1, TM9SF4, GDF5, ILDR2, CORO7, SEMA4A, MUC2, SDC2, BRD10, PDE1B, RSF1, GPC5, OTOG, DNAH7, STK11IP, RNF207, GRID1, RP1L1, ANXA2, ADTRP, CSRP1, GRM7,
ADGRE4P, TMEM132B, SVEP1, SLC22A6, ADAM7, RBBP8, TMEM94, PPARGC1B, ATP1A2, PPP6C, MYBPC2, ZFHX4, LRIT1, CORO2B, CHRM2, NF1, TBX15, MAGEB6, NUTF2, LAMC2, ZBTB41, TMEM200A, PHC2, NIT2, HGF,
SRSF11, ARRDC5, ASTN1, MTUS2, MYT1L, IL2RB, SGCD, STAC, SPTY2D1, GRIN2A, MUC16, KIAA1671, KLF1, RUNX1, DCDC1, EHD4, MTTP, CD160, F13B, PNMA5, MPPE1, ROBO2, TNS3, OR6C75, FMO6P,
MTOR, NOTCH3, MPDZ, FGD5, TERF2IP, ZNF431, PDE4DIP, RBM14, TRPV5, DZIP3, CERCAM, CAPS2, MYH8, BLTP3B, MYO6, NTNG1, NAALADL2, CRACD, PTPN13, AKR1C8, SLC8A1, PRPF8, TMSB4X, SPEN, NBEAL2,
LMX1B, CECR2, ZIM2, PPP1CA, CCDC121, GNAT2, MAP2, RBM6, THEMIS, OR5AS1, APOB, MRPS10, KRTAP5-8, HBE1, CEP162, ACAD8, MAGEE2, CHID1, RORB, CPSF3, CCDC27, NEUROD4, TG, DSCAML1, AHCY,
ZFYVE9, ASNSD1, ZNF311, TLE6, ZNF85, PLXDC2, ENTPD8, MPHOSPH6, BRAF, TGM6, MCF2, NIPA1, ASCC3, ZBP1, SLC18A1, ZNF665, FAM184B, PHB2, SCN9A, KRT35, PLCE1, DENND2C, DMBT1, TXNRD3, WFS1,
SPTA1, P2RY12, SEMA3F, NELL1, NFATC1, PCDHB2, BTNL3, B3GALT4, FRAS1, ZNF793, SCUBE3, GPX6, EFCAB8, TCP1, NTNG2, BANK1, ZNF697, LRP1, SLC37A1, ADAMTS1, TBL1XR1, SLA, UTP18, GPR174, ANKRD20A4P,
TRIM60, DCP1B, ACAD11, CYP11A1, ZFP64, ABCC10, NRCAM, MYH9, NFIC, SEL1L2, VAV1, NLRP3, PRAMEF1, FREM1, CACNA1B, LRRC4C, TBCEL, MUC4, NMT1, OVCH1, EFR3A, CD1A, ARHGEF2, OR4Q3, ZBTB20,
ELOA3P, EYS, TRRAP, KCNK2, CRYGB, PIEZO2, FECH, C2CD3, ANKRD30B, SLC5A8, JARID2, DHTKD1, CDH4, TNFRSF8, SP100, GPRASP1, DDX43, KLHDC7A, EGFL6, PSMB4, GPR34, BEND4, ZNF443, PCIF1, PRKN,
GABRR3, SPHKAP, ADAM22, UNC13C, LIMCH1, OR51V1, RETNLB, SEPTIN4, GCKR, CCDC54, KIF21B, MYOM3, COX7B2, KALRN, CEP104, BTN2A1, F5, OR4D1, ATP6V0A2, OTOF, WDR48, EPHA3, CYP24A1, OR1J4, CSPG4,
CCIN, DRD4, EIF4G3, BCAN, DNMT1, SFMBT1, MAPKBP1, BICDL1, HOXB9, METTL8, ZKSCAN7, SULT1C3, SCN10A, ZNF598, NEK11, GRAMD1B, PRUNE2, PAMR1, SLC26A9, NACA, VPS33B, RB1CC1, OR5W2, ZNF451, PRP4K,
PRUNE1, SLC36A4, THBS3, KLB, MYH2, PAPPA2, SEZ6L, MYOM2, ATP8A2, SLC9A8
